Signature: Lymphoma_Oshiro06_45genes
Species: Homo sapiens
Database: GeneSigDB
Description: Table 4. List of BAC/PAC clones showing recurrent high copy number gains and homozygous losses in lymphoma type * List of BAC clones from p telomere to q telomere are listed for each chromosome number. † Gain was defined as log2 ratio +0.2 to +1.0  loss as log2 ratio -1.0 to -0.2. ‡ Amplification was defined as log2 ratio greater than +1.0 and homozygous loss as log2 ratio less than -1.0. § All of the genes located on the BAC/PAC clones. If there were any oncogenes in the clone adjacent to the amplified or lost one  they were listed. || The names of genes located in the BAC clones adjacent to RP11-1127D7 are listed. BCL11B is 0.3 Mb telomeric to RP11-1127D7. ¶ These genes have been implicated in lymphoid malignancies.17 21
Tissue: Lymphoma
Study organism: Human
Platform: Custom cDNA Array
Source paper: PMID 16484591, Table41

Genes (22):
- ANKIB1 (ankyrin repeat and IBR domain containing 1)
- H6PD (hexose-6-phosphate dehydrogenase/glucose 1-dehydrogenase)
- GNA12 (G protein subunit alpha 12)
- CALCR (calcitonin receptor)
- PTPRN2 (protein tyrosine phosphatase receptor type N2)
- OPN1SW (opsin 1, short wave sensitive)
- CALU (calumenin)
- FLNC (filamin C)
- GALNTL5 (polypeptide N-acetylgalactosaminyltransferase like 5)
- PRKAG2 (protein kinase AMP-activated non-catalytic subunit gamma 2)
- LAMB1 (laminin subunit beta 1)
- VPS13D (vacuolar protein sorting 13 homolog D)
- ATP6V1F (ATPase H+ transporting V1 subunit F)
- LHFPL3 (LHFPL tetraspan subfamily member 3)
- SND1 (staphylococcal nuclease and tudor domain containing 1)
- DLD (dihydrolipoamide dehydrogenase)
- LAMB4 (laminin subunit beta 4)
- MTAP (methylthioadenosine phosphorylase)
- PRDM2 (PR/SET domain 2)
- PRDM1 (PR/SET domain 1)
- DPP6 (dipeptidyl peptidase like 6)
- STRIP2 (striatin interacting protein 2)
